Cell type: Unswitched and switched memory B cell, Undefined, Melanoma
Species: Homo sapiens
Database: CellMarker 2.0
Papers: B cells and tertiary lymphoid structures promote immunotherapy response. Nature 2020 (PMID 31942075)
Tissue: Undefined
Condition: Melanoma

Marker genes (3):
- IgD: experiment (PMID 31942075)
- CD19 (CD19 molecule): experiment (PMID 31942075)
- CD27 (CD27 molecule): experiment (PMID 31942075)
